# protein folding

Organism: Aspergillus nidulans FGSC A4
Source: Gene Ontology annotations
Aspect: biological process
Evidence codes: IBA biological aspect of ancestor; IEA electronic annotation

The process of assisting in the covalent and noncovalent assembly of single chain polypeptides or multisubunit complexes into the correct tertiary structure.

Genes annotated directly: involved in, IEA (22):
AN10778, AN6010, ANIA_00380, ANIA_00858, ANIA_01205, ANIA_01661, ANIA_02056, ANIA_02731, ANIA_05588, ANIA_06170, ANIA_06593, ANIA_07360, ANIA_10178, cdc123, cwc27, cyp1, cyp10, cyp8, grpE, hsp78, MZM1, phb1

Genes annotated directly: involved in, IBA (19):
ANIA_00075, ANIA_00108, ANIA_00135, ANIA_00892, ANIA_04441, ANIA_04616, ANIA_05152, ANIA_05970, ANIA_08631, ANIA_10987, ANIA_11227, chs7, fkbp3, fprA, hsp70, hsp88, nudC, wos2, zpr1

Genes annotated directly: involved in, IBA; IEA (28):
- ANIA_00381 (chaperonin-containing T-complex subunit CCT2)
- ANIA_00862 (tubulin-binding prefolding complex subunit GIM3)
- ANIA_01851 (chaperonin-containing T-complex subunit CCT8)
- ANIA_01904 (chaperonin-containing T-complex subunit CCT5)
- ANIA_02051 (Hsp90 co-chaperone cdc37)
- ANIA_02149 (chaperonin-containing T-complex alpha subunit TCP1)
- ANIA_02238 (putative DnaJ domain protein Psi)
- ANIA_02432 (GroES family chaperonin)
- ANIA_02918 (chaperonin-containing T-complex subunit CCT4)
- ANIA_03060 (tubulin-binding prefolding complex subunit YKE2)
- ANIA_03070 (chaperonin-containing T-complex subunit CCT6)
- ANIA_03134 (chaperonin-containing T-complex subunit CCT3)
- ANIA_03673 (putative prefoldin subunit 1)
- ANIA_04033 (putative prefoldin subunit 2)
- ANIA_04561 (protein phnB)
- ANIA_04602 (tubulin-binding prefolding complex subunit PAC10)
- ANIA_05438 (HSP70/90 family co-chaperone CNS1)
- ANIA_05602 (AHA1 family protein)
- ANIA_05713 (chaperonin-containing T-complex subunit CCT7)
- ANIA_08605 (peptidylprolyl isomerase cyp1)
- clxA (calnexin)
- cpr2
- cpr6
- cyp3 (peptidylprolyl isomerase cyp4)
- cyp4 (peptidylprolyl isomerase cypA)
- hsp60 (chaperone ATPase hsp60)
- hsp90 (chaperone Hsp90)
- pdiA (protein disulfide isomerase PDI1)

Further genes annotated to more specific terms (9):
ANIA_01510, ANIA_01662, ANIA_02417, ANIA_03463, ANIA_07143, ANIA_09101, ANIA_09409, bipA, rot1

Identifier: GO:0006457
Parent terms: is a cellular process; part of protein maturation
Child terms with annotated genes: 'de novo' protein folding (9); protein folding in endoplasmic reticulum (3); protein refolding (11)
